# GOBP_LONG_TERM_SYNAPTIC_POTENTIATION

Organism: Homo sapiens
Source: MSigDB 2026.2.Hs, GO biological process

long-term synaptic potentiation

Members (93):
- CAMK2G (calcium/calmodulin dependent protein kinase II gamma)
- CRHR2 (corticotropin releasing hormone receptor 2)
- FAM107A (family with sequence similarity 107 member A)
- GRIA1 (glutamate ionotropic receptor AMPA type subunit 1)
- EPHB2 (EPH receptor B2)
- PRKCZ (protein kinase C zeta)
- ADCY1 (adenylate cyclase 1)
- SYT12 (synaptotagmin 12)
- MIR320C2 (microRNA 320c-2)
- MIR320B1 (microRNA 320b-1)
- INS (insulin)
- GRIA3 (glutamate ionotropic receptor AMPA type subunit 3)
- AKAP5 (A-kinase anchoring protein 5)
- MIR320A (microRNA 320a)
- GRIN2B (glutamate ionotropic receptor NMDA type subunit 2B)
- SLC8A2 (solute carrier family 8 member A2)
- NFATC4 (nuclear factor of activated T cells 4)
- ADCY8 (adenylate cyclase 8)
- CAMK2A (calcium/calmodulin dependent protein kinase II alpha)
- GRIN2A (glutamate ionotropic receptor NMDA type subunit 2A)
- GSK3B (glycogen synthase kinase 3 beta)
- MIR433 (microRNA 433)
- IGSF11 (immunoglobulin superfamily member 11)
- PDE9A (phosphodiesterase 9A)
- TYROBP (transmembrane immune signaling adaptor TYROBP)
- PRKAR1B (protein kinase cAMP-dependent type I regulatory subunit beta)
- CHRNA7 (cholinergic receptor nicotinic alpha 7 subunit)
- NTRK2 (neurotrophic receptor tyrosine kinase 2)
- SHANK2 (SH3 and multiple ankyrin repeat domains 2)
- MIR320D2 (microRNA 320d-2)
- ADORA2A (adenosine A2a receptor)
- SLC18A3 (solute carrier family 18 member A3)
- SLC24A2 (solute carrier family 24 member 2)
- MIR337 (microRNA 337)
- MIR320E (microRNA 320e)
- LGMN (legumain)
- MIR545 (microRNA 545)
- MPP2 (MAGUK p55 scaffold protein 2)
- VAMP2 (vesicle associated membrane protein 2)
- DRD2 (dopamine receptor D2)
- NPTN (neuroplastin)
- MIR320C1 (microRNA 320c-1)
- STAU1 (staufen double-stranded RNA binding protein 1)
- FXR1 (FMR1 autosomal homolog 1)
- MME (membrane metalloendopeptidase)
- MIR95 (microRNA 95)
- AGER (advanced glycosylation end-product specific receptor)
- CALM1 (calmodulin 1)
- ADORA1 (adenosine A1 receptor)
- NOG (noggin)
- APOE (apolipoprotein E)
- MIR320B2 (microRNA 320b-2)
- YTHDF1 (YTH N6-methyladenosine RNA binding protein F1)
- PRKCG (protein kinase C gamma)
- TSHZ3 (teashirt zinc finger homeobox 3)
- MIR30B (microRNA 30b)
- RGS14 (regulator of G protein signaling 14)
- ABL1 (ABL proto-oncogene 1, non-receptor tyrosine kinase)
- NSG1 (neuronal vesicle trafficking associated 1)
- CHRD (chordin)
- NRGN (neurogranin)
- MIR342 (microRNA 342)
- C22orf39 (chromosome 22 open reading frame 39)
- CAMK2D (calcium/calmodulin dependent protein kinase II delta)
- GRIN2C (glutamate ionotropic receptor NMDA type subunit 2C)
- PLK2 (polo like kinase 2)
- SHANK3 (SH3 and multiple ankyrin repeat domains 3)
- EPHA4 (EPH receptor A4)
- LILRB2 (leukocyte immunoglobulin like receptor B2)
- EIF2AK4 (eukaryotic translation initiation factor 2 alpha kinase 4)
- RELN (reelin)
- MIR320D1 (microRNA 320d-1)
- APP (amyloid beta precursor protein)
- SQSTM1 (sequestosome 1)
- ZDHHC2 (zDHHC palmitoyltransferase 2)
- MIR421 (microRNA 421)
- MIR541 (microRNA 541)
- CYP46A1 (cytochrome P450 family 46 subfamily A member 1)
- CREB1 (cAMP responsive element binding protein 1)
- CAMK2B (calcium/calmodulin dependent protein kinase II beta)
- SLC8A3 (solute carrier family 8 member A3)
- SLC24A1 (solute carrier family 24 member 1)
- MIR324 (microRNA 324)
- GRIN2D (glutamate ionotropic receptor NMDA type subunit 2D)
- PRNP (prion protein (Kanno blood group))
- PTN (pleiotrophin)
- CALM2 (calmodulin 2)
- SHISA7 (shisa family member 7)
- CALM3 (calmodulin 3)
- STX4 (syntaxin 4)
- PTK2B (protein tyrosine kinase 2 beta)
- ARC (activity regulated cytoskeleton associated protein)
- S100B (S100 calcium binding protein B)

Exact source: GO:0060291
